Organism: Danio rerio
Source: Alliance of Genome Resources curated wild-type expression
Aspect: zebrafish anatomy

Genes expressed here (38):
- adgrv1 (adhesion G protein-coupled receptor V1): (Larval:Day 5, immunohistochemistry) PMID:20440071
- aldh1a2 (aldehyde dehydrogenase 1 family, member A2): (Pharyngula:High-pec, immunohistochemistry) PMID:16197938; (Hatching:Long-pec, immunohistochemistry) PMID:16197938; 1 more
- bbs4 (Bardet-Biedl syndrome 4): (Larval:Protruding-mouth, immunohistochemistry) PMID:17785424; (Larval:Day 4, immunohistochemistry) PMID:17785424
- cacna1fa (calcium voltage-gated channel subunit alpha1 Fa): (Larval:Day 5, immunohistochemistry) PMID:31834350
- cc2d2a (coiled-coil and C2 domain containing 2A): (Larval:Day 4, immunohistochemistry) PMID:21816947; (Larval:Day 4, immunohistochemistry) PMID:26485645; 2 more
- cep290 (centrosomal protein 290): (Larval:Day 5, immunohistochemistry) PMID:28118669; (Larval:Protruding-mouth, immunohistochemistry) PMID:34155518; 1 more
- crb2a: (Larval:Protruding-mouth, RNA in situ) PMID:16713951; (Larval:Protruding-mouth, immunohistochemistry) PMID:31015218; 1 more
- crb2b: (Larval:Protruding-mouth, RNA in situ) PMID:16713951
- ctbp2a (C-terminal binding protein 2a): (Larval:Day 5, immunohistochemistry) PMID:21816947
- drd4a (dopamine receptor D4a): (Larval:Day 5, RNA in situ) PMID:16764679
- drd4b (dopamine receptor D4b): (Larval:Day 5, RNA in situ) PMID:16764679
- dync1h1 (dynein, cytoplasmic 1, heavy chain 1): (Larval:Day 4, immunohistochemistry) PMID:20412557; (Adult, immunohistochemistry) PMID:20412557
- egr1 (early growth response 1): (Larval:Day 5, RNA in situ) PMID:23405257
- emc3 (ER membrane protein complex subunit 3): (Larval:Day 6, immunohistochemistry) PMID:15716502
- eys: (Larval:Day 5, immunohistochemistry) PMID:34502064; (Larval:Day 5, immunohistochemistry) PMID:30052645; 3 more
- guca1c (guanylate cyclase activator 1C): (Larval:Protruding-mouth, immunohistochemistry) PMID:22212098; (Larval:Day 5, immunohistochemistry) PMID:22212098; 1 more
- ift88 (intraflagellar transport 88 homolog): (Larval:Day 4, immunohistochemistry) PMID:25144710; (Larval:Day 5, immunohistochemistry) PMID:21816947; 5 more
- inpp5kb (inositol polyphosphate-5-phosphatase Kb): (Larval:Day 5, RNA in situ) PMID:37184573
- kif17 (kinesin family member 17): (Larval:Protruding-mouth, immunohistochemistry) PMID:18304522
- kif3a (kinesin family member 3A): (Larval:Day 5, immunohistochemistry) PMID:27470972
- llgl2: (Larval:Day 5, immunohistochemistry) PMID:31015218; (Larval:Protruding-mouth, immunohistochemistry) PMID:31015218; 1 more
- mdka (midkine a): (Larval:Day 5, immunohistochemistry) PMID:25803551
- neurod1 (neuronal differentiation 1): (Larval:Protruding-mouth, RNA in situ) PMID:20860823
- ninl (ninein-like): (Larval:Day 6, RNA in situ) PMID:26485645; (Larval:Day 4, immunohistochemistry) PMID:26485645
- nr2e3 (nuclear receptor subfamily 2, group E, member 3): (Larval:Day 4, RNA in situ) PMID:15634773; (Hatching:Long-pec, immunohistochemistry) PMID:15634773; 2 more
- opn4.1 (opsin 4.1): (Adult, RNA in situ) PMID:21833582
- pafah1b1a (platelet-activating factor acetylhydrolase 1b, regulatory subunit 1a): (Larval:Protruding-mouth, RNA in situ) PMID:19822223
- pafah1b1b (platelet-activating factor acetylhydrolase 1b, regulatory subunit 1b): (Larval:Protruding-mouth, RNA in situ) PMID:19822223; (Larval:Protruding-mouth, RNA in situ) PMID:17785424
- pcdh15b (protocadherin-related 15b): (Larval:Days 7-13, immunohistochemistry) PMID:34668518; (Larval:Protruding-mouth, RNA in situ) PMID:15634702
- pdzd7a (PDZ domain containing 7a): (Adult, immunohistochemistry) PMID:20440071; (Larval:Day 5, immunohistochemistry) PMID:20440071
- rbp3 (retinol binding protein 3): (Larval:Day 4, RNA in situ) PMID:17200656; (Larval:Day 6, RNA in situ) PMID:17200656; 3 more
- rho (rhodopsin): (Juvenile:Days 45-89, immunohistochemistry) PMID:30052645; (Larval:Day 4, immunohistochemistry) PMID:25144710; 4 more
- si:ch211-185a18.2 (si:ch211-185a18.2): (Larval:Protruding-mouth, immunohistochemistry) PMID:29396404
- syne2a (spectrin repeat containing, nuclear envelope 2a): (Larval:Protruding-mouth, RNA in situ) PMID:17785424; (Hatching:Long-pec, RNA in situ) PMID:17785424
- unc119a1 (unc-119 lipid binding chaperone a1): (Larval:Day 4, RNA in situ) PMID:31055152; (Hatching:Long-pec, RNA in situ) PMID:31055152
- unc119a2 (unc-119 lipid binding chaperone a2): (Hatching:Long-pec, RNA in situ) PMID:31055152; (Larval:Day 4, RNA in situ) PMID:31055152
- unc119c (unc-119 lipid binding chaperone c): (Larval:Day 4, RNA in situ) PMID:31055152
- ush2a (Usher syndrome 2A (autosomal recessive, mild)): (Larval:Day 5, immunohistochemistry) PMID:35672333; (Adult, immunohistochemistry) PMID:30242501; 1 more

Further genes annotated to more specific terms (84):
gnb1b, slc7a14a, opn1sw2, slc1a2a, gngt1, opn1mw2, pals1b, arr3a, cplx4a, opn1lw1, capn5b, gngt2a, aipl1, gngt2b, guca1d, capn5a, slc6a8, gjd2a, six3b, pde6gb, per3, foxq2, vim, rcvrn3, pde6a,
aipl2, gatd3l, pitpnb, grk7a, six6a, pde6ha, ly6pge, arr3b, grm6a, impdh1a, gnb1a, gamt, crb1, grk1b, rx1, gucy2d, pde6c, opn1mw1, thrb, inaa, gjd2b, cdipt, rp2, rx2, six3a,
eml1, crx, cadm2b, grk1a, dre-mir-183, gnat1, rhol, otx2b, grk7b, cxxc1b, clocka, gnat2, rcvrna, pde6ga, dre-mir-96, opn1lw2, grm6b, pde6hb, syt5a, ubap1lb, synj1, opn1sw1, gnb3b, crb3a, pde6b,
samd7, get1, gja8a, epb41l5, tbx2b, crb3b, ctbp2l, six6b, six7

Structure: eye photoreceptor cell
Identifier: ZFA:0009154
Synonyms: eye photoreceptor cells
Parent terms: is a photoreceptor cell; part of retinal photoreceptor layer; part of retinal outer nuclear layer
Child terms with annotated genes: retinal cone cell (83); retinal rod cell (45)
